Organism: Homo sapiens
Source: miEAA, NPInter precursor

microRNAs (2):
hsa-mir-107, hsa-mir-32

microRNA set: UFM1
